Organism: Homo sapiens
Source: miEAA, NPInter mature

microRNAs (2):
- hsa-miR-4458
- hsa-miR-296-3p

microRNA set: HILPDA
